# Burn-McKeown syndrome

Organism: Drosophila melanogaster
Source: Alliance of Genome Resources disease annotations
Evidence codes: IEA electronic annotation

A syndrome that is characterized by bilateral choanal atresia, cranio-facial dysmorphism, hearing loss, heart abnormalities, and short stature.

Associated genes (1):
- Dim1 (Dim1): implicated via orthology, IEA based on DIB1 (Sce), TXNL4A (Hsa)

Identifier: DOID:0080695
Synonyms: bilateral choanal atresia, cardiac defects, deafness, and dysmorphic appearance; BMKS; choanal atresia - deafness - cardiac defects - dysmorphism syndrome; CHOANAL ATRESIA-HEARING LOSS-CARDIAC DEFECTS-CRANIOFACIAL DYSMORPHISM SYNDROME; TXNL4A-RELATED CONDITION
Parent terms: is a syndrome; is a Oculootofacial Dysplasia; is a Facies; is a Deafness; is a choanal atresia
